Organism: Homo sapiens
Source: Harmonizome dataset Biocarta Pathways
Set type: pathway
Association: protein-pathway associations from curated pathways
Measurement: association by literature curation

Genes (15):
IL12RB2, JUN, MAPK8, JAK2, IL12B, STAT4, IL12RB1, IL12A, IFNG, MAPK14, ETV5, TYK2, MAP2K6, CCR5, IL18R1

Gene list: il12 and stat4 dependent signaling pathway in th1 development
Link: http://cgap.nci.nih.gov/Pathways/BioCarta/h_IL12Pathway
